# HEC-50B

Organism: Homo sapiens
Source: Enrichr library DepMap WG CRISPR Screens Broad CellLines 2019
Set type: genes whose CRISPR knockout reduces the fitness of a cancer cell line
Resource: https://depmap.org/

Genes (332):
AAAS, ABHD17A, ACAD9, ACOX1, ACSL3, ACTG1, ACTR5, ADAT3, AHCYL1, AKR7A3, ALAD, ALKBH6, AMER2, AMFR, ARHGEF7, ARID2, ARID3A, ATIC, ATMIN, ATP5F1A, ATP5MG, ATP5PB, ATP5PF, ATP5PO, ATPAF2,
BCCIP, BET1, BIRC6, BPNT1, BRAT1, C16orf86, C3orf38, CAMKK2, CARM1, CARS2, CCDC12, CCP110, CD101, CD5, CDC50A, CDCA3, CDH5, CDK4, CELF1, CEP68, CEPT1, CHCHD3, CHRND, CLUH, COA5,
COA6, COQ5, COQ6, COQ7, COQ8B, COX10, COX11, COX16, COX18, COX19, COX4I1, COX6A1, COX6B1, COXFA4, CPAMD8, CYFIP1, DARS2, DCPS, DDX19B, DDX28, DDX39A, DLD, DMAC1, DNAJC13, DNAJC19,
DNMT1, DPF2, DPPA2, DPPA3, ECSIT, EEF1AKMT2, EIF4E2, EMC2, EPC2, EPS8L3, ESRRA, EXTL2, FAM219A, FASTKD4, FBN3, FBXL18, FCGR1BP, FDX1, FECH, FFAR2, FIS1, FOXRED1, FPGS, GATB, GATC,
GCSH, GFM2, GFPT1, GLRX3, GNPNAT1, GPATCH1, GPR61, GPX2, GSTM2, GSTM3, GSTM4, GTF2F1, GTF2H2, GTF2I, GTF3C3, GTPBP10, GTPBP8, GZMH, H2BC18, HAO2, HCFC1R1, HMBS, HNRNPA1L2, HS6ST1, HSD11B1L,
HSD3B1, IBA57, IDH3A, IGSF3, IL17D, IPPK, ITGAV, KCNA10, KCNC4, KCND3, KCTD10, KDSR, KEAP1, KHSRP, KIF18B, KIF27, KIF2C, KLF7, KMT2B, KMT5A, KRAS, KRTAP19-3, KRTAP9-2, LARP1, LCMT1,
LEO1, LIAS, LIN54, LIPT1, LLPH, LPCAT3, LRIF1, LTBP3, MALSU1, MAP2K7, MAPRE1, MCAT, MCRS1, MDC1, MECR, MICOS13, MIDN, MPV17L2, MRM2, MRM3, MRPL1, MRPL23, MRPL24, MRPL37, MRPL46,
MRPL47, MRPL51, MRPL58, MRPS15, MRPS2, MRPS28, MRPS30, MSH2, MSRB1, MT2A, MTERF3, MTERF4, MTFMT, MTG1, MTO1, MTRF1, MTRF1L, MYCBP, NAA40, NAGLU, NARS2, NDUFA10, NDUFA13, NDUFA3, NDUFA5,
NDUFA9, NDUFAF1, NDUFAF4, NDUFAF5, NDUFAF7, NDUFB2, NDUFB3, NDUFB5, NDUFB7, NDUFB9, NDUFC1, NDUFC2, NDUFS1, NDUFS3, NDUFS7, NDUFS8, NDUFV1, NDUFV2, NEUROG3, NFU1, NME6, NSUN4, NUBPL, NUP50, NXT1,
OGDH, OPA1, OR2A1, OR4N2, OR6C6, OTX1, OVGP1, OXA1L, OXSM, PAICS, PALB2, PARL, PARN, PEX1, PEX26, PEX6, PGM3, PIGH, PITRM1, POLG, POLR1G, PREPL, PSMD9, PSME2, PSRC1,
PTCD1, PTDSS1, PUM1, PYURF, RAB18, RAD1, RBFA, RBM4, RBX1, REEP1, RFFL, RGPD2, RHOC, RNASEH2A, RNASEH2B, RNH1, RPIA, RPL13A, RPUSD4, RTN4IP1, SCAF4, SCO1, SCO2, SDHAF1, SERPINB6,
SFR1, SLBP, SLC25A25, SLC25A51, SMARCA4, SNRPA, SPRING1, SREBF1, STN1, STXBP1, SUDS3, SYNE4, SYPL2, TAF13, TAF6L, TEFM, TFAP2D, TFB1M, TIMM17A, TIMMDC1, TLE5, TMCO6, TMEM127, TMEM64, TNPO1,
TPTE, TREML2, TRIT1, TRMT61A, TRUB2, TTC14, TUBB4A, TUBD1, TWF1, TXN2, TYMS, UBIAD1, UGP2, UPK1A, UQCC2, UQCC3, UQCR10, UROS, USE1, VPS37C, VPS4A, WARS2, WBP1L, WWTR1, XPOT,
YME1L1, YPEL1, ZBTB7A, ZFP36L1, ZNF511, ZNF658, ZNHIT1
